GOBP_RESPONSE_TO_SALT_STRESS
Homo sapiens, MSigDB 2026.2.Hs, GO biological process

response to salt stress

Exact source: GO:0009651

Members (18):
TRPV4, AQP1, FBP1, MICU1, CAPN3, FXYD2, TNF, LETM1, EPO, HSP90AA1, AKR1B1, ZFP36L1, EFHD1, SLC12A6, PAPPA2, SLC25A23, AVP, XRCC6
